# Toll signaling pathway (GO:0008063)

Organism: Drosophila melanogaster
Source: FlyEnrichr library GO Biological Process GeneRIF
Set type: genes linked to the term through PubMed papers that mention both

Genes (10):
- 192347
- Dif (Dorsal-related immunity factor)
- dl (dorsal)
- Drs (Drosomycin)
- Fur1 (Furin 1)
- Gp93 (Glycoprotein 93)
- mir-958 (mir-958 stem loop)
- mir-964 (mir-964 stem loop)
- Tep4 (Thioester-containing protein 4)
- Tl (Toll)
